Organism: Rattus norvegicus
Source: Gene Ontology annotations
Aspect: cellular component
Evidence codes: EXP inferred from experiment; IBA biological aspect of ancestor; IDA direct assay; IEA electronic annotation; IEP expression pattern; ISO sequence orthology; ISS sequence or structural similarity

Genes annotated directly (44):
- Sv2a (synaptic vesicle glycoprotein 2a): is active in, ISO | located in, IDA PMID:22875941; ISO
- Slc17a7 (solute carrier family 17 member 7): located in, IDA PMID:24613359; ISO
- Erc2 (ELKS/RAB6-interacting/CAST family member 2): located in, IDA PMID:22875941; IEA
- Tprg1l (tumor protein p63 regulated 1-like): located in, EXP PMID:17869247; EXP PMID:26212709; IEA
- Pclo (piccolo (presynaptic cytomatrix protein)): located in, IDA PMID:11182086; IDA PMID:22875941; ISS; IEA; 1 more
- Cntnap1 (contactin associated protein 1): is active in, EXP (part of brain) PMID:19187093; IDA (part of brain) PMID:19187093
- Grip1 (glutamate receptor interacting protein 1): located in, IDA PMID:15912503
- Slc32a1 (solute carrier family 32 member 1): located in, IEA; ISO
- Arhgap44 (Rho GTPase activating protein 44): is active in, IDA (part of glutamatergic synapse; part of hippocampal formation) PMID:23739967; IBA
- Grm7 (glutamate metabotropic receptor 7): located in, IDA PMID:12823458; IDA PMID:8764662; IDA PMID:9300765
- Git1 (GIT ArfGAP 1): located in, IDA PMID:12629171
- Adcy8 (adenylate cyclase 8): located in, ISS; ISO
- Pnisr (PNN interacting serine and arginine rich protein): is active in, IBA
- Dgki (diacylglycerol kinase, iota): located in, IDA PMID:21119615
- Adora2a (adenosine A2a receptor): located in, IDA PMID:16481441
- Phb2 (prohibitin 2): is active in, EXP (part of glutamatergic synapse; part of brain) PMID:23622064; EXP (part of GABA-ergic synapse; part of brain) PMID:23622064; IDA (part of glutamatergic synapse; part of brain) PMID:23622064; IDA (part of GABA-ergic synapse; part of brain) PMID:23622064
- Fzd3 (frizzled class receptor 3): colocalizes with, IEA | located in, ISO
- Nufip1 (nuclear FMR1 interacting protein 1): located in, IDA PMID:12941608
- Syn1 (synapsin I): located in, IDA PMID:21119615; IEA; ISO
- Flot1 (flotillin 1): is active in, EXP (part of glutamatergic synapse; part of brain) PMID:23622064; EXP (part of GABA-ergic synapse; part of brain) PMID:23622064; IDA (part of glutamatergic synapse; part of brain) PMID:23622064; IDA (part of GABA-ergic synapse; part of brain) PMID:23622064
- Ppfia4 (PPFI scaffold protein A4): is active in, IBA
- Egflam (EGF-like, fibronectin type III and laminin G domains): located in, ISS; IEA; ISO
- Unc13b (unc-13 homolog B): located in, ISO
- Unc13a (unc-13 homolog A): is active in, ISO | located in, IDA PMID:22875941; EXP PMID:7559667; IEA; ISO
- C1qbp (complement C1q binding protein): is active in, EXP (part of glutamatergic synapse; part of brain) PMID:23622064; EXP (part of GABA-ergic synapse; part of brain) PMID:23622064; IDA (part of glutamatergic synapse; part of brain) PMID:23622064; IDA (part of GABA-ergic synapse; part of brain) PMID:23622064
- Shank2 (SH3 and multiple ankyrin repeat domains 2): located in, IDA PMID:21119615
- Gad1 (glutamate decarboxylase 1): is active in, IBA | located in, IDA PMID:24613359; ISO
- Erc1 (ELKS/RAB6-interacting/CAST family member 1): located in, EXP PMID:12391317; IEA; ISO
- Zzef1 (zinc finger ZZ-type and EF-hand domain containing 1): located in, ISO
- Bsn (bassoon (presynaptic cytomatrix protein)): located in, EXP PMID:10564375; EXP PMID:12812759; IDA PMID:15978582; IDA PMID:22875941; 3 more
- Syt1 (synaptotagmin 1): is active in, IDA (part of hippocampal formation) PMID:28686803
- Ehd1 (EH-domain containing 1): is active in, IDA (part of glutamatergic synapse; part of hippocampal formation) PMID:20696250
- Ppfia3 (PPFI scaffold protein A3): is active in, IBA; ISO
- Dao (D-amino-acid oxidase): located in, IDA PMID:21700703; IEA
- Map1a (microtubule-associated protein 1A): is active in, IDA (part of glutamatergic synapse; part of cerebral cortex) PMID:18971475; IDA (part of hippocampal formation) PMID:18971475; IEP (part of glutamatergic synapse; part of cerebral cortex) PMID:18971475; IEP (part of hippocampal formation) PMID:18971475
- Vps11 (VPS11 core subunit of CORVET and HOPS complexes): is active in, IEA; ISO
- Snap47 (synaptosome associated protein 47): is active in, IDA (part of hippocampal mossy fiber to CA3 synapse) PMID:28751858
- Ntrk2 (neurotrophic receptor tyrosine kinase 2): located in, IDA PMID:16477614
- Brsk1 (BR serine/threonine kinase 1): located in, EXP PMID:16630837; IEA
- Gper1 (G protein-coupled estrogen receptor 1): located in, IDA PMID:23822769
- Ppfibp2 (PPFIB scaffold protein 2): is active in, IBA
- Syp (synaptophysin): is active in, IBA; ISO | located in, IDA PMID:17310244
- Rab3a (RAB3A, member RAS oncogene family): located in, ISS; ISO
- Adora1 (adenosine A1 receptor): located in, IDA PMID:16481441

Genes annotated directly: is active in, ISO (8):
App Arfgap3 Cacna1b Cd200 Pi4k2a Rock2 Trappc4 Trio

Further genes annotated to more specific terms (85):
- Stxbp1 (syntaxin binding protein 1)
- Nrxn3 (neurexin 3)
- Kctd12b (potassium channel tetramerization domain containing 12b)
- Grm4 (glutamate metabotropic receptor 4)
- Hcn1 (hyperpolarization-activated cyclic nucleotide-gated potassium channel 1)
- Lpar2 (lysophosphatidic acid receptor 2)
- Cacna1h (calcium voltage-gated channel subunit alpha1 H)
- Afdn (afadin, adherens junction formation factor)
- Cdh10 (cadherin 10)
- Gria2 (glutamate ionotropic receptor AMPA type subunit 2)
- Syt11 (synaptotagmin 11)
- Gabra3 (gamma-aminobutyric acid type A receptor subunit alpha 3)
- Atp2b1 (ATPase plasma membrane Ca2+ transporting 1)
- Snap91 (synaptosome associated protein 91)
- Nectin1 (nectin cell adhesion molecule 1)
- Atp2b2 (ATPase plasma membrane Ca2+ transporting 2)
- Cacna2d2 (calcium voltage-gated channel auxiliary subunit alpha2delta 2)
- Cacna1a (calcium voltage-gated channel subunit alpha1 A)
- Grin2d (glutamate ionotropic receptor NMDA type subunit 2D)
- Grin3b (glutamate ionotropic receptor NMDA type subunit 3B)
- Ntm (neurotrimin)
- Gria1 (glutamate ionotropic receptor AMPA type subunit 1)
- Otof (otoferlin)
- Ctbp2 (C-terminal binding protein 2)
- Grin1 (glutamate ionotropic receptor NMDA type subunit 1)
- Cacna2d3 (calcium voltage-gated channel auxiliary subunit alpha2delta 3)
- Itga3 (integrin subunit alpha 3)
- Phb1 (prohibitin 1)
- Napa (NSF attachment protein alpha)
- Gucy1b1 (guanylate cyclase 1 soluble subunit beta 1)
- Ctnna2 (catenin alpha 2)
- Ryk (receptor-like tyrosine kinase)
- Flot2 (flotillin 2)
- P2rx2 (purinergic receptor P2X 2)
- Apba1 (amyloid beta precursor protein binding family A member 1)
- Gpm6a (glycoprotein m6a)
- Atp2b4 (ATPase plasma membrane Ca2+ transporting 4)
- Scn8a (sodium voltage-gated channel alpha subunit 8)
- Pick1 (protein interacting with PRKCA 1)
- Grm8 (glutamate metabotropic receptor 8)
- Gabra2 (gamma-aminobutyric acid type A receptor subunit alpha 2)
- Cplx3 (complexin 3)
- Ctnnd1 (catenin delta 1)
- Rims3 (regulating synaptic membrane exocytosis 3)
- Gabrb1 (gamma-aminobutyric acid type A receptor subunit beta1)
- Gria4 (glutamate ionotropic receptor AMPA type subunit 4)
- Napb (NSF attachment protein beta)
- P2ry2 (purinergic receptor P2Y2)
- P2rx1 (purinergic receptor P2X 1)
- Grin2b (glutamate ionotropic receptor NMDA type subunit 2B)
- Rims2 (regulating synaptic membrane exocytosis 2)
- Kcnj8 (potassium inwardly-rectifying channel, subfamily J, member 8)
- Rims1 (regulating synaptic membrane exocytosis 1)
- Iqsec2 (IQ motif and Sec7 domain ArfGEF 2)
- Stx11 (syntaxin 11)
- Gabrb2 (gamma-aminobutyric acid type A receptor subunit beta 2)
- Cacna2d1 (calcium voltage-gated channel auxiliary subunit alpha2delta 1)
- Nr3c2 (nuclear receptor subfamily 3, group C, member 2)
- Ctbp1 (C-terminal binding protein 1)
- Cntnap2 (contactin associated protein 2)
- Nptn (neuroplastin)
- Ntng2 (netrin G2)
- Stx1b (syntaxin 1B)
- Ctnnb1 (catenin beta 1)
- Kctd12 (potassium channel tetramerization domain containing 12)
- Nrg1 (neuregulin 1)
- P2ry4 (pyrimidinergic receptor P2Y4)
- Stx1a (syntaxin 1A)
- Nrxn1 (neurexin 1)
- Kctd8 (potassium channel tetramerization domain containing 8)
- Gria3 (glutamate ionotropic receptor AMPA type subunit 3)
- P2ry1 (purinergic receptor P2Y1)
- Lrfn3 (leucine rich repeat and fibronectin type III domain containing 3)
- Adra2a (adrenoceptor alpha 2A)
- Vdac1 (voltage-dependent anion channel 1)
- Ntng1 (netrin G1)
- Nrxn2 (neurexin 2)
- Rimbp2 (RIMS binding protein 2)
- Cacna1d (calcium voltage-gated channel subunit alpha1 D)
- Canx (calnexin)
- Kcnma1 (potassium calcium-activated channel subfamily M alpha 1)
- Stx2 (syntaxin 2)
- Tenm3 (teneurin transmembrane protein 3)
- Osbpl2 (oxysterol binding protein-like 2)
- Celsr3 (cadherin, EGF LAG seven-pass G-type receptor 3)

GO term: presynaptic active zone
A specialized region of the plasma membrane and cell cortex of a presynaptic neuron; encompasses a region of the plasma membrane where synaptic vesicles dock and fuse, and a specialized cortical cytoskeletal matrix.
Identifier: GO:0048786
Synonyms: pre-synaptic active zone; presynaptic specialization
Parent terms: is a cellular anatomical structure; part of presynapse
Child terms with annotated genes: presynaptic active zone membrane (74); presynaptic active zone cytoplasmic component (20)
